Vibrio vulnificus: curated Gene Ontology annotations
Source: UniProt-GOA
Evidence codes: IC inferred by curator; IDA direct assay; IEP expression pattern; IMP mutant phenotype; ISS sequence or structural similarity

2 iron, 2 sulfur cluster binding (molecular function, GO:0051537)
- iutB (Ferric aerobactin reductase IutB): enables, ISS

CoA-dependent peptidyl-lysine N6-palmitoyltransferase activity (molecular function, GO:0140772)
- CRN52_02910 (Multifunctional-autoprocessing repeats-in-toxin): enables, ISS

ferric-chelate reductase (NADH) activity (molecular function, GO:0140618)
- vuuB (Ferric vulnibactin reductase VuuB): enables, IDA PMID:32681432
- iutB: enables, IDA PMID:32681432

ferric-chelate reductase (NADPH) activity (molecular function, GO:0052851)
- iutB: enables, IDA PMID:32681432

high-affinity ferric iron transmembrane transporter activity (molecular function, GO:0015092)
- vuuA (Ferric vulnibactin receptor VuuA): enables, IMP PMID:10639413

siderophore uptake transmembrane transporter activity (molecular function, GO:0015344)
- vuuA: enables, IMP PMID:10639413

siderophore-iron transmembrane transporter activity (molecular function, GO:0015343)
- vuuA: enables, IMP PMID:10639413

aerobactin transport (biological process, GO:0019271)
- vatD (Ferric aerobactin-binding protein VatD): involved in, IMP PMID:16172537

cellular response to iron ion starvation (biological process, GO:0010106)
- vuuB: involved in, IEP PMID:24135791; involved in, IEP PMID:32681432
- iutB: involved in, IEP PMID:28150143; involved in, IEP PMID:32681432

ferric-hydroxamate import into cell (biological process, GO:0015687)
- vatD: involved in, IMP PMID:16172537

intracellular iron ion homeostasis (biological process, GO:0006879)
- vatD: involved in, IMP PMID:16172537; involved in, IMP PMID:24135791

iron ion transport (biological process, GO:0006826)
- vatD: involved in, IMP PMID:16172537; involved in, IMP PMID:24135791

siderophore transmembrane transport (biological process, GO:0044718)
- vatD: involved in, IMP PMID:16172537; involved in, IMP PMID:24135791

siderophore-iron import into cell (biological process, GO:0033214)
- vuuA: involved in, IMP PMID:10639413

ATP-binding cassette (ABC) transporter complex (cellular component, GO:0043190)
- vatD: part of, IC PMID:16172537; part of, IC PMID:24135791

cell outer membrane (cellular component, GO:0009279)
- vuuA: located in, IMP PMID:10639413

cytoplasm (cellular component, GO:0005737)
- vuuB: located in, IDA PMID:28150143
- iutB: located in, IDA PMID:28150143

extracellular region (cellular component, GO:0005576)
- CRN52_02910: located in, ISS

host cell plasma membrane (cellular component, GO:0020002)
- CRN52_02910: located in, ISS

periplasmic space (cellular component, GO:0042597)
- vatD: located in, IC PMID:16172537
